Organism: Homo sapiens
Source: DGIdb

Targets (5):
- HSD17B10 (hydroxysteroid 17-beta dehydrogenase 10): DTC
- ALDH1A1 (aldehyde dehydrogenase 1 family member A1): DTC
- CYP1A2 (cytochrome P450 family 1 subfamily A member 2): DTC
- HPGD (15-hydroxyprostaglandin dehydrogenase): DTC
- CYP2C19 (cytochrome P450 family 2 subfamily C member 19): DTC

Compound: NSC-49789
